Organism: Homo sapiens
Source: Rat Genome Database disease ontology annotations
Evidence codes: EXP inferred from experiment; IAGP association of genotype and phenotype; ISS sequence or structural similarity

Genes annotated directly (8):
- BRAF (B-Raf proto-oncogene, serine/threonine kinase): EXP from CTD PMID:17703371; IAGP from ClinVar; IAGP from ClinVar PMID:25741868
- HRAS (HRas proto-oncogene, GTPase): EXP from CTD PMID:17468812; IAGP from OMIM; IAGP from ClinVar PMID:16170316; 5 more
- KRAS (KRas proto-oncogene, GTPase): EXP from CTD PMID:17468812
- LRRC56 (leucine rich repeat containing 56): IAGP from ClinVar PMID:11150980; IAGP from ClinVar PMID:12835555; IAGP from ClinVar PMID:16170316; 2 more
- MAP2K1 (mitogen-activated protein kinase kinase 1): EXP from CTD PMID:17703371
- MAP2K2 (mitogen-activated protein kinase kinase 2): EXP from CTD PMID:17703371
- PTPN11 (protein tyrosine phosphatase non-receptor type 11): EXP from CTD PMID:17703371
- SPRED1 (sprouty related EVH1 domain containing 1): IAGP from ClinVar PMID:28492532

Disease: Costello syndrome
A RASopathy characterized by craniofacial dysmorphology, cardiac defects, mild mental retardation, and high birth weight followed by a failure to thrive and developmental delays.
Identifier: DOID:0050469
Synonyms: CSTLO; faciocutaneoskeletal syndrome; faciocutaneoskeletal syndromes; FCS syndrome; FCS syndromes
Parent terms: is a autosomal dominant disease; is a RASopathy; is a Multiple Abnormalities; is a Craniofacial Abnormalities
